metal cation:proton antiporter activity
Mus musculus, Gene Ontology annotations

Enables the transfer of a solute or solutes from one side of a membrane to the other according to the reaction: metal ion(in) + H+(out) = metal ion(out) + H+(in).

Identifier: GO:0051139
Synonyms: metal ion:hydrogen antiporter activity; metal ion:proton antiporter activity
Parent terms: is a proton transmembrane transporter activity; is a metal cation:monoatomic cation antiporter activity
Child terms with annotated genes: lithium:proton antiporter activity (1); calcium:proton antiporter activity (2); sodium:proton antiporter activity (15); potassium:proton antiporter activity (15); zinc:proton antiporter activity (7)
Aspect: molecular function
Evidence codes: IBA biological aspect of ancestor; IDA direct assay; IEA electronic annotation; ISO sequence orthology

Genes annotated directly (1):
- Slc11a1 (solute carrier family 11 (proton-coupled divalent metal ion transporters), member 1): enables, IDA PMID:9730978; IBA; IEA; ISO

Further genes annotated to more specific terms (26):
Chp1, Chp2, Ghitm, Letm1, Slc17a6, Slc17a7, Slc30a1, Slc30a2, Slc30a3, Slc30a5, Slc30a8, Slc30a9, Slc38a3, Slc38a5, Slc9a1, Slc9a2, Slc9a3, Slc9a4, Slc9a5, Slc9a6, Slc9a7, Slc9a8, Slc9a9, Slc9b2, Slc9c1,
Slc9d1
